GO term: negative regulation of activated T cell proliferation
Species: Canis lupus familiaris
Database: Gene Ontology annotations
Description: Any process that stops, prevents or reduces the rate or extent of activated T cell proliferation.
Identifier: GO:0046007
Synonyms: down regulation of activated T cell proliferation; down-regulation of activated T cell proliferation; downregulation of activated T cell proliferation; negative regulation of activated T lymphocyte proliferation; negative regulation of activated T-cell proliferation; negative regulation of activated T-lymphocyte proliferation
Parent terms: is a negative regulation of T cell proliferation; is a regulation of activated T cell proliferation
Regulates: negatively regulates activated T cell proliferation
Aspect: biological process
Evidence codes: IEA electronic annotation

Genes annotated directly: involved in, IEA (4):
- CRTAM (cytotoxic and regulatory T cell molecule)
- PRKAR1A (protein kinase cAMP-dependent type I regulatory subunit alpha)
- PRNP (prion protein)
- RC3H1 (ring finger and CCCH-type domains 1)
